# ZNF436 (zinc finger protein 436)

Organism: Homo sapiens
Source: ChEA3 tissue library, heart
Content: genes co-expressed with the factor in samples of this tissue

Co-expressed genes (299):
MATCAP2, SAMTOR, XPO4, STK39, KLHL13, STARD4, EDNRA, KCNQ3, FZD1, PCDH20, FRMD4B, CNOT11, TMEM163, DENND5A, RCSD1, BMP5, TOP2B, ETV1, STRIP2, ZBTB5, ERBB4, GPRIN3, LRRC10, LRATD2, SLC27A6,
ZNF704, EMILIN2, VPS35, SIKE1, MEF2A, RP11-415I12.2, LTBP1, GPRASP2, CEP57, POPDC1, PWWP3B, CTNNB1, KLF12, NREP, PLXNA4, LZIC, LNX2, EEIG2, NRK, COL21A1, PALM2AKAP2, CMTR2, CORIN, BRINP3, PDGFD,
ITSN2, HMGCLL1, PRSS35, PPP1R3B, DENND5B, NPNT, PBK, MTSS1, CSRNP3, OIT3, MPDZ, SIPA1L2, L3MBTL4, HSDL1, PJA2, CDKL2, PPP1R3C, GAB1, IARS2, LNPK, HEPH, KIF13A, ELMOD2, ZNF12, FANCL,
LPAR3, PKN2, DNAJC6, KCTD3, IFT88, IL17RD, FGF13, PNMA8A, STAG1, NAB1, MTMR4, PLEKHA7, ANLN, TBX20, PURB, CDK19, ARMCX6, ANKMY2, CRYBG3, CHN1, LANCL1, ARL5B, ZNF449, TMEM117, HLTF,
FOLH1, HECTD2, TSPAN2, PRND, PANK3, ZC2HC1A, ZBTB41, HDAC9, SPIN1, MTUS2, PTPRK, MAP10, SLK, SEPTIN10, ZNF84, ZNF367, MBOAT2, GRID1, ATF7IP, ALPK2, MB21D2, VPS54, RP11-15K19.2, NLGN1, CDCA7L,
DIPK2A, FEM1B, SEMA6D, PJA1, ZNF654, KDM4C, FIGN, OXR1, SMARCA1, ARL10, CTNNA3, PSD3, MEIS2, RLF, AFAP1L1, SH3GL3, NAP1L3, PRLR, PTPRD, KCNQ5, SMIM43, SPATA7, FOCAD, RNF144A, ZFYVE16,
ZNF697, EFCAB7, LIN9, CFAP418, DGKH, UBR1, GOLIM4, ELF2, ULK2, RIT1, OSBPL9, TLL1, IREB2, RYK, DDX50, ATF2, ARSD, ILDR2, ARMCX5, SWT1, TNMD, NAV1, WASL, RBAK, SLC45A2,
LBH, ATE1, CCDC88A, NHLRC3, PLCL2, UBE2E1, POLR2B, ANKRD50, ZNF501, CAPN7, ZNF594, CACNB2, CYFIP2, NBAS, C5orf24, GJA3, BPNT1, KCTD12, AGL, PFKP, ERMP1, TMEM106C, BBS10, UBTD2, FAM218A,
PCDHB10, TASOR, MAP2K4, PDIK1L, TRIM9, XPNPEP1, OPCML, TRIM24, JMJD1C, DEPDC1, SPHKAP, BARD1, GSTA4, FIGNL1, SEPSECS, ZBTB26, SLC18B1, GPRASP3, PTAR1, MLH3, RBM24, UNC45B, TSC22D2, INTS6L, SSBP2,
EXOC2, RBFOX2, SETDB2, HBP1, ERBB2, ANGPT1, DOP1A, BCL11A, GAS2L3, TMEM178A, SMAD5, COL24A1, ADGRL3, MTMR8, FAM133A, SEMA5A, ABHD13, LRFN5, RAPGEF2, PBX1, DNAJC18, FBH1, PRTFDC1, SF3B1, PCDHB12,
CYP39A1, SH3BGR, WDR48, MARCHF11, DESI2, RTL6, PRDM11, ZNF33A, IFNLR1, KIAA1586, MYL4, ZFX, KIAA1143, NUP62CL, PPFIA4, B3GALNT1, SMYD1, TMEM106B, CSPG5, ENTREP1, GPSM2, FOLH1B, APPBP2, SCAF11, CDK14,
FANCE, TP53BP1, SYDE2, MATR3, DZIP1L, KBTBD7, GALC, SP4, HEY2, CELSR1, BLTP1, KBTBD2, COL6A6, DZIP3, ZNRF2, TMEM263, LRRC40, POFUT4, MYL7, CCDC121, DLC1, MAT1A, POPDC3, USP1
